ZNF79 (zinc finger protein 79)
Homo sapiens, ChEA3 tissue library, innate immunity

Content: genes co-expressed with the factor in samples of this tissue

Co-expressed genes (300):
RMC1, RAP1AP, ZAR1L, AC007919.18, ZNF223, RP11-727A23.1, RP11-1378G18.1, RP11-5P18.1, CYB561D1, TMEM202, ARMH3, DUX4L18, RP11-118B18.3, CTD-2186M15.1, MRPS10P1, RP11-175I17.6, CTB-55P19.1, CTC-394G3.1, BOLA3P2, OR5T1, FAM25EP, AP000445.1, KLF2P1, RP5-860F19.8, SETP16,
RP11-96C23.12, RP11-397G17.1, RP11-261B23.2, RP13-580B18.1, MTND2P6, MIS12, NOX1, FTH1P24, RP11-79D8.2, ANKK1, SUDS3P1, TTLL13, RP11-49C9.2, KTI12, RP3-425C14.6, RP13-395E19.4, ZNF28, GCC1, DUXA, SI, AC067945.3, RPS15AP10, SETP22, RP11-411B10.4, RP11-231C14.6,
POLR3C, PRR9, WFDC2, RP4-675G8.3, YY1AP1, RPL7P7, ZNF230, NUBP1, SACK1E, IRF2, TRMO, TMEM135, XXBAC-BPG111L9.11, H2AZP1, POT1, GTF3C3, RP11-23J9.7, RP11-686D22.7, ADAM20, NPM1P29, AC243756.1, ASPG, GOSR2, APOBEC2, SCGB1A1,
ZW10, TMEM53, FASTKD3, COX20P2, HNRNPA3P9, TGS1, GPATCH1, AC005752.10, TPTE2P1, PARP11, DUSP11, KCNT1, HNRNPKP1, MTND5P14, PRH1, NUP98, IRF9, NPM1P35, TINF2, RP11-745A24.1, FMO1, MALRD1, COX4I1P2, RP11-407P15.1, GGACT,
AC068522.4, TRIP4, ZNF324B, CCR5, RPS21P4, CMTR2, NPPA, MTND4P14, RAB6D, ZNF567, RNF114, RAB20, OVCA2, TFIP11, ZNF92, OSER1, RPSAP8, RLIMP1, TICAM2, STAT2, HSPA8P14, PAOX, SUCLG2P2, SUMO2P8, PPIAP33,
RP11-157K17.5, MOB3C, RP11-548K23.11, HMGB3P20, RPL23AP97, SLC31A2, TMPPE, C6orf47, RARS2, PARP9, TSG101, CHTOP, ZNF410, SFMBT1, NSUN3, ZSCAN4, ACTR8, ATE1OSP, NSUN5, ANAPC10, RP11-606M12.1, DND1, KAT5, HLA-E, EIF2B2,
RP11-621K7.1, LIPM, PRPF18, GIMAP8, ZNF773, TANK, LINS1, THAP8, RP11-259G18.3, CYP11A1, MGAT2, CASP10, ZNF557, TBCCD1, RP11-114G11.3, ZUP1, AC010733.5, DHX8, STX17, ADAM1B, NUP188, LAP3, COPS4, UBE2D3, ZFY,
RP11-756P10.3, ATP6V0A2, ZNFX1, PHF5A, AEN, MED17, VMA12, TAF9, UTP6, ANKRD22, GIMAP2, TAP1, VPS11, C10orf71, DTX3L, KANSL2, FERRY3, TRGV3, OAS1, VCPKMT, FBXL12, RP11-1094M14.8, BAK1, RPL23AP53, HUS1,
PIGW, AAR2, ABCC2, ABCA17P, STAG3L4, HLF, PRPS2, ZNF691, PAK1IP1, TFEC, EIF4H, NRBP1, ALG2, XXBAC-BCX360G3.2, XXBAC-BPG554J19.2, SLFN12, ERP44, CNEP1R1, ZNF845, TRIM22, SAT1, RBBP9, RP11-1134I14.2, SPSB2, SNX16,
RHEBL1, SP100, EXD1, MAU2, E2F6, IRAK4, AC005086.3, TBC1D23, EPSTI1, ZSWIM3, PLA2G4F, THAP1, CC2D2B, FLAD1, EMCN, FBXO4, POLK, MAX, TRAPPC4, RECQL, CCDC77, LPXN, UBE2J2, CAPN3, BECN1,
RNF144B, ANXA4, ZBTB45, RTCB, COQ10B, TMEM87A, B3GNT2, RP11-288H12.3, PARP14, PPIAP2, BTF3L4P2, CYB5R4, C3orf38, KEAP1, PSMB8, RIPK2, ZNF552, ABCB7, EXOSC8, MITD1, ZNF438, AZI2, LDLRAD1, NAT1, STAT1,
ACOT9, ZCCHC10, ELAC2, CC2D1B, INPP5K, NFKB1, ZC3H10, P2RX4, IFIT3, ZNF222, TNFSF10, CCDC74BP1, CTD-2521M24.13, AL513412.1, CEBPZ, EEF2KMT, VRK2, RPRD1B, IL40, MRPS22, RP11-611O2.3, CTC-451P13.1, RNF31, ISOC1, HGS
